Organism: Mus musculus
Source: Gene Ontology annotations
Aspect: biological process
Evidence codes: IBA biological aspect of ancestor; IMP mutant phenotype; ISO sequence orthology; ISS sequence or structural similarity

Genes annotated directly (8):
- Cacna1i (calcium channel, voltage-dependent, alpha 1I subunit): acts upstream of or within, IMP PMID:21808016
- Il18 (interleukin 18): involved in, ISO; ISS PMID:11506998
- Atp1a3 (ATPase, Na+/K+ transporting, alpha 3 polypeptide): acts upstream of or within, IMP PMID:24342563
- Grin2a (glutamate receptor, ionotropic, NMDA2A (epsilon 1)): acts upstream of or within, IMP PMID:12754515
- Mchr1 (melanin-concentrating hormone receptor 1): involved in, IMP PMID:18380672
- Gla (galactosidase, alpha): involved in, ISO
- Ptgdr (prostaglandin D receptor): acts upstream of or within, IMP PMID:11562489
- Hcrt (hypocretin): involved in, IBA

Further genes annotated to more specific terms (3):
Gabrb3, Pln, Btbd9

GO term: sleep
Any process in which an organism enters and maintains a periodic, readily reversible state of reduced awareness and metabolic activity. Usually accompanied by physical relaxation, the onset of sleep in humans and other mammals is marked by a change in the electrical activity of the brain.
Identifier: GO:0030431
Parent terms: is a multicellular organismal process
Child terms with annotated genes: circadian sleep/wake cycle, sleep (3)
